Gene set: mir586
Species: Homo sapiens
Database: Harmonizome dataset GeneRIF Biological Term Annotations
Description: microRNA 586. microRNAs (miRNAs) are short (20-24 nt) non-coding RNAs that are involved in post-transcriptional regulation of gene expression in multicellular organisms by affecting both the stability and translation of mRNAs. miRNAs are transcribed by RNA polymerase II as part of capped and polyadenylated primary transcripts (pri-miRNAs) that can be either protein-coding or non-coding. The primary transcript is cleaved by the Drosha ribonuclease III enzyme to produce an approximately 70-nt stem-loop precursor miRNA (pre-miRNA), which is further cleaved by the cytoplasmic Dicer ribonuclease to generate the mature miRNA and antisense miRNA star (miRNA*) products. The mature miRNA is incorporated into a RNA-induced silencing complex (RISC), which recognizes target mRNAs through imperfect base pairing with the miRNA and most commonly results in translational inhibition or destabilization of the target mRNA. The RefSeq represents the predicted microRNA stem-loop. [provided by RefSeq, Sep 2009] (NCBI Entrez Gene Database, 693171)
Set type: biological term
Association: gene-biological term associations from literature-supported statements describing functions of genes
Measurement: association by literature curation

Genes (4):
- DSPP (dentin sialophosphoprotein)
- MIR885 (microRNA 885)
- MIR32 (microRNA 32)
- MIR586 (microRNA 586)
